positive regulation of locomotion (GO:0040017)
Homo sapiens, miEAA, GO Annotations indirect mature

microRNAs (66):
- hsa-miR-124-3p
- hsa-miR-1273h-5p
- hsa-miR-1277-5p
- hsa-miR-1295a
- hsa-miR-149-3p
- hsa-miR-1827
- hsa-miR-18a-5p
- hsa-miR-190a-3p
- hsa-miR-204-3p
- hsa-miR-2114-5p
- hsa-miR-223-5p
- hsa-miR-24-3p
- hsa-miR-297
- hsa-miR-30b-3p
- hsa-miR-3178
- hsa-miR-3192-5p
- hsa-miR-326
- hsa-miR-330-5p
- hsa-miR-3613-3p
- hsa-miR-3688-3p
- hsa-miR-3689a-3p
- hsa-miR-3689b-3p
- hsa-miR-3689c
- hsa-miR-383-3p
- hsa-miR-3924
- hsa-miR-4284
- hsa-miR-4314
- hsa-miR-4528
- hsa-miR-4646-5p
- hsa-miR-4649-3p
- hsa-miR-4693-3p
- hsa-miR-4722-5p
- hsa-miR-4728-5p
- hsa-miR-4768-3p
- hsa-miR-485-5p
- hsa-miR-5011-5p
- hsa-miR-510-5p
- hsa-miR-511-3p
- hsa-miR-514a-5p
- hsa-miR-5192
- hsa-miR-5588-3p
- hsa-miR-567
- hsa-miR-5690
- hsa-miR-574-5p
- hsa-miR-615-3p
- hsa-miR-619-5p
- hsa-miR-6499-5p
- hsa-miR-6505-5p
- hsa-miR-6506-5p
- hsa-miR-665
- hsa-miR-6746-5p
- hsa-miR-6771-5p
- hsa-miR-6779-5p
- hsa-miR-6780a-5p
- hsa-miR-6785-5p
- hsa-miR-6799-5p
- hsa-miR-6808-5p
- hsa-miR-6867-5p
- hsa-miR-6883-5p
- hsa-miR-6884-5p
- hsa-miR-6893-5p
- hsa-miR-7106-5p
- hsa-miR-7160-5p
- hsa-miR-7977
- hsa-miR-8076
- hsa-miR-940
